Organism: Homo sapiens
Source: Harmonizome dataset Sanger Dependency Map Cancer Cell Line Proteomics
Set type: cell line
Association: gene-cell line associations by differential expression of genes across cell lines
Measurement: protein expression by mass spectrometry

Higher abundance (99):
- ADA (adenosine deaminase)
- AHNAK2 (AHNAK nucleoprotein 2)
- AIP (AHR interacting HSP90 co-chaperone)
- AP3D1 (adaptor related protein complex 3 subunit delta 1)
- ARHGEF12 (Rho guanine nucleotide exchange factor 12)
- ASF1A (anti-silencing function 1A histone chaperone)
- ASF1B (anti-silencing function 1B histone chaperone)
- ATF7 (activating transcription factor 7)
- BCOR (BCL6 corepressor)
- BMI1 (BMI1 proto-oncogene, polycomb ring finger)
- BSDC1 (BSD domain containing 1)
- CACNA2D1 (calcium voltage-gated channel auxiliary subunit alpha2delta 1)
- CCNK (cyclin K)
- CD300E (CD300e molecule)
- CDK6 (cyclin dependent kinase 6)
- CSGALNACT2 (chondroitin sulfate N-acetylgalactosaminyltransferase 2)
- CSNK2A2 (casein kinase 2 alpha 2)
- DHX38 (DEAH-box helicase 38)
- DNAJB6 (DnaJ heat shock protein family (Hsp40) member B6)
- DYNLL1 (dynein light chain LC8-type 1)
- EEF1A2 (eukaryotic translation elongation factor 1 alpha 2)
- EFR3A (EFR3 homolog A)
- FKBP5 (FKBP prolyl isomerase 5)
- FPGS (folylpolyglutamate synthase)
- GLCCI1 (glucocorticoid induced 1)
- GMEB2 (glucocorticoid modulatory element binding protein 2)
- GOLGA3 (golgin A3)
- GSK3A (glycogen synthase kinase 3 alpha)
- GTSE1 (G2 and S-phase expressed 1)
- HDAC1 (histone deacetylase 1)
- ID1 (inhibitor of DNA binding 1)
- IFIT5 (interferon induced protein with tetratricopeptide repeats 5)
- KCNH1 (potassium voltage-gated channel subfamily H member 1)
- KIF2C (kinesin family member 2C)
- KIFC1 (kinesin family member C1)
- LAMA1 (laminin subunit alpha 1)
- LCMT1 (leucine carboxyl methyltransferase 1)
- LHPP (phospholysine phosphohistidine inorganic pyrophosphate phosphatase)
- LOC105369971
- LSM7 (LSM7 homolog, U6 small nuclear RNA and mRNA degradation associated)
- LZTFL1 (leucine zipper transcription factor like 1)
- MAEA (macrophage erythroblast attacher, E3 ubiquitin ligase)
- MAFK (MAF bZIP transcription factor K)
- MAPT (microtubule associated protein tau)
- MBP (myelin basic protein)
- MCM5 (minichromosome maintenance complex component 5)
- MED18 (mediator complex subunit 18)
- MORC2 (MORC family CW-type zinc finger 2)
- MVB12A (multivesicular body subunit 12A)
- NCAPD2 (non-SMC condensin I complex subunit D2)
- NCKAP1L (NCK associated protein 1 like)
- NCOA7 (nuclear receptor coactivator 7)
- NCOR1 (nuclear receptor corepressor 1)
- NOC3L (NOC3 like DNA replication regulator)
- NOTCH1 (notch receptor 1)
- NSMCE2 (NSE2 SUMO ligase component of SMC5/6 complex)
- NUDT1 (nudix hydrolase 1)
- OTUD7B (OTU deubiquitinase 7B)
- PAAF1 (proteasomal ATPase associated factor 1)
- PALD1 (phosphatase domain containing paladin 1)
- PCDHB4 (protocadherin beta 4)
- PDS5A (PDS5 cohesin associated factor A)
- PRAMEF7 (PRAME family member 7)
- PTP4A1 (protein tyrosine phosphatase 4A1)
- PTP4A2 (protein tyrosine phosphatase 4A2)
- PTPRS (protein tyrosine phosphatase receptor type S)
- PYGL (glycogen phosphorylase L)
- RAB11FIP1 (RAB11 family interacting protein 1)
- RANBP9 (RAN binding protein 9)
- RB1 (RB transcriptional corepressor 1)
- RBMX2 (RNA binding motif protein X-linked 2)
- RNASEH2A (ribonuclease H2 subunit A)
- RNASEH2C (ribonuclease H2 subunit C)
- RNGTT (RNA guanylyltransferase and 5'-phosphatase)
- RUFY1 (RUN and FYVE domain containing 1)
- SIRT6 (sirtuin 6)
- SKA3 (spindle and kinetochore associated complex subunit 3)
- SLFN5 (schlafen family member 5)
- SMARCE1 (SWI/SNF related BAF chromatin remodeling complex subunit E1)
- SRBD1 (S1 RNA binding domain 1)
- SRR (serine racemase)
- SYNCRIP (synaptotagmin binding cytoplasmic RNA interacting protein)
- SYNE3 (spectrin repeat containing nuclear envelope family member 3)
- TAF5 (TATA-box binding protein associated factor 5)
- TGM3 (transglutaminase 3)
- TTC22 (tetratricopeptide repeat domain 22)
- TUBAL3 (tubulin alpha like 3)
- TYK2 (tyrosine kinase 2)
- UBE2A (ubiquitin conjugating enzyme E2 A)
- UHRF1 (ubiquitin like with PHD and ring finger domains 1)
- USP11 (ubiquitin specific peptidase 11)
- VRK1 (VRK serine/threonine kinase 1)
- VRK3 (VRK serine/threonine kinase 3)
- WBP4 (WW domain binding protein 4)
- WDR48 (WD repeat domain 48)
- WDR75 (WD repeat domain 75)
- WDR82 (WD repeat domain 82)
- XPO6 (exportin 6)
- YTHDC1 (YTH N6-methyladenosine RNA binding protein C1)

Lower abundance (99):
- ACAD9 (acyl-CoA dehydrogenase family member 9)
- ACOT8 (acyl-CoA thioesterase 8)
- AHCTF1 (AT-hook containing transcription factor 1)
- AMFR (autocrine motility factor receptor)
- ATP1A1 (ATPase Na+/K+ transporting subunit alpha 1)
- BAG3 (BAG cochaperone 3)
- CDC42 (cell division cycle 42)
- CMSS1 (cms1 ribosomal small subunit homolog)
- COMT (catechol-O-methyltransferase)
- COQ7 (coenzyme Q7, hydroxylase)
- COX20 (cytochrome c oxidase assembly factor COX20)
- COX6A1 (cytochrome c oxidase subunit 6A1)
- CPOX (coproporphyrinogen oxidase)
- CTTN (cortactin)
- DCAF13 (DDB1 and CUL4 associated factor 13)
- DHX29 (DExH-box helicase 29)
- EEIG2 (EEIG family member 2)
- EMC1 (ER membrane protein complex subunit 1)
- EML2 (EMAP like 2)
- ETFA (electron transfer flavoprotein subunit alpha)
- FAHD2A (fumarylacetoacetate hydrolase domain containing 2A)
- FAM169A (family with sequence similarity 169 member A)
- GFM1 (G elongation factor mitochondrial 1)
- GNL3 (G protein nucleolar 3)
- GNS (glucosamine (N-acetyl)-6-sulfatase)
- GOLGA5 (golgin A5)
- HSPA5 (heat shock protein family A (Hsp70) member 5)
- HTRA2 (HtrA serine peptidase 2)
- IBA57 (iron-sulfur cluster assembly factor IBA57)
- IQGAP1 (IQ motif containing GTPase activating protein 1)
- ISCA1 (iron-sulfur cluster assembly 1)
- JMJD6 (jumonji domain containing 6, arginine demethylase and lysine hydroxylase)
- KIF21A (kinesin family member 21A)
- LIN7C (lin-7 cell polarity scaffold C)
- LINC01600 (long independently transcribed non-coding RNA 1600)
- LOC105377329 (uncharacterized LOC105377329)
- LRPPRC (leucine rich pentatricopeptide repeat containing)
- LTN1 (listerin E3 ubiquitin protein ligase 1)
- MBLAC2 (metallo-beta-lactamase domain containing 2)
- MFN2 (mitofusin 2)
- MPHOSPH6 (M-phase phosphoprotein 6)
- MRPL10 (mitochondrial ribosomal protein L10)
- MRPL12 (mitochondrial ribosomal protein L12)
- MRPL28 (mitochondrial ribosomal protein L28)
- MRPL40 (mitochondrial ribosomal protein L40)
- MRPL46 (mitochondrial ribosomal protein L46)
- MRPS23 (mitochondrial ribosomal protein S23)
- MRPS27 (mitochondrial ribosomal protein S27)
- MRPS35 (mitochondrial ribosomal protein S35)
- MRRF (mitochondrial ribosome recycling factor)
- MTIF2 (mitochondrial translational initiation factor 2)
- NIFK (nucleolar protein interacting with the FHA domain of MKI67)
- NOL7 (nucleolar protein 7)
- NUCB1 (nucleobindin 1)
- NUP107 (nucleoporin 107)
- NUP133 (nucleoporin 133)
- OPA3 (outer mitochondrial membrane lipid metabolism regulator OPA3)
- PDCD11 (programmed cell death 11)
- PDHB (pyruvate dehydrogenase E1 subunit beta)
- PI4K2A (phosphatidylinositol 4-kinase type 2 alpha)
- PIK3R2 (phosphoinositide-3-kinase regulatory subunit 2)
- PLEC (plectin)
- PLP2 (proteolipid protein 2)
- PNPT1 (polyribonucleotide nucleotidyltransferase 1)
- POLR1A (RNA polymerase I subunit A)
- PPFIA1 (PPFI scaffold protein A1)
- PPIF (peptidylprolyl isomerase F)
- PPTC7 (protein phosphatase targeting COQ7)
- PRKCA (protein kinase C alpha)
- PYCR1 (pyrroline-5-carboxylate reductase 1)
- PYCR2 (pyrroline-5-carboxylate reductase 2)
- QSOX2 (quiescin sulfhydryl oxidase 2)
- RCN1 (reticulocalbin 1)
- RDH14 (retinol dehydrogenase 14)
- RHOG (ras homolog family member G)
- RPL7L1 (ribosomal protein L7 like 1)
- RRS1 (regulator of ribosome synthesis 1)
- RSL1D1 (ribosomal L1 domain containing 1)
- SEC61G (SEC61 translocon subunit gamma)
- SH3PXD2B (SH3 and PX domains 2B)
- SLC1A5 (solute carrier family 1 member 5)
- SLC25A12 (solute carrier family 25 member 12)
- SLC7A1 (solute carrier family 7 member 1)
- SPTLC1 (serine palmitoyltransferase long chain base subunit 1)
- SRPRB (SRP receptor subunit beta)
- STX3 (syntaxin 3)
- SUCLG2 (succinate-CoA ligase GDP-forming subunit beta)
- SURF6 (surfeit 6)
- SYVN1 (synoviolin 1)
- TDRD5 (tudor domain containing 5)
- TIMMDC1 (translocase of inner mitochondrial membrane domain containing 1)
- TMEM98 (transmembrane protein 98)
- TOR1AIP2 (torsin 1A interacting protein 2)
- TPM4 (tropomyosin 4)
- TRMT10C (tRNA methyltransferase 10C, mitochondrial RNase P subunit)
- TRMT5 (tRNA methyltransferase 5)
- UBE2G2 (ubiquitin conjugating enzyme E2 G2)
- VCL (vinculin)
- ZMYND8 (zinc finger MYND-type containing 8)

Gene list: KARPAS-45
cell line derived from T-Lymphoblastic Leukemia Tumour (Cell Model Passports, SIDM01007)
Link: https://cellmodelpassports.sanger.ac.uk/passports/SIDM01007
